Drugs and their targets in the Therapeutic Target Database (DSigDB)
Organism: Homo sapiens
Each line gives the genes, then the name.

inhibitor of NOS2, TH -> dihydrobiopterin
inhibitor of NOS3 -> CHEMBL76342
inhibitor of NOS3 -> SE-ETHYL-ISOSELENOUREA
drug s of NOS3; stimulator of NOS3 -> FENOXAPROP-ETHYL
inhibitor of NOS3 -> N-(CHLOROPHENYL)-N'-HYDROXYGUANIDINE
inhibitor of NOS3 -> L-canavanine
inhibitor of NOS3 -> CHEMBL260277
inhibitor of NOS3 -> quinalizarin
inhibitor of NOS3 -> 7-nitroindazole-2-carboxamidine
inhibitor of NOS3; drug s of NOS3 -> Targinine
inhibitor of NOS3 -> CHEMBL75304
inhibitor of NOS3 -> 5,6-cyclic-tetrahydropteridine
inhibitor of NOS3 -> IPITU hydrobromide
inhibitor of NOS3; drug s of NOS3 -> L-NAME
inhibitor of NOS3 -> 2,4-diamino-6-phenyl-5,6,7,8,-tetrahydropteridine
inhibitor of NOS3 -> AP-Cav
inhibitor of NOS3 -> 1,2,4-TRIAZOLE-CARBOXAMIDINE
inhibitor of NOS3 -> methyl N'-butylcarbamimidothioate
inhibitor of NOS3 -> 6S-5,6,7,8-TETRAHYDROBIOPTERIN
inhibitor of NOS3 -> L-Homoarginine
inhibitor of NOS3, NOS2 -> 5-Nitroindazole
inhibitor of NOS3, NOS2 -> N,N-dimethylarginine
inhibitor of NOS3, NOS2 -> 6-Nitroindazole
inhibitor of NOS3, NOS2 -> s-ethylisothiourea
drug s of NOTCH1 -> UNII-DRL23N424R
drug s of NOX1 -> 852536-39-1
inhibitor of NPC1L1 -> ezetimibe-glucuronide
inhibitor of NPC1L1; drug s of NPC1L1 -> Ezetimibe
inhibitor of NPEPPS; drug s of NPEPPS -> Tosedostat
activator of NPR1; drug s of NPR1 -> Ataciguat
drug s of NPR1 -> Natrecor
inhibitor of NPY, BPHL -> ACMC-20muar
inhibitor of NPY1R -> CHEMBL124152
antagonist of NPY1R; inhibitor of NPY1R -> BIBP3226
inhibitor of NPY1R -> CHEMBL189548
antagonist of NPY1R -> NPY-1 antagonist
antagonist of NPY1R; drug s of NPY1R -> CHEMBL422942
antagonist of NPY1R; drug s of NPY1R -> BENZYLAMINE
antagonist of NPY1R; drug s of NPY1R -> DPR000052
antagonist of NPY1R -> SR 120819A
